Organism: Homo sapiens
Source: Rat Genome Database disease ontology annotations
Evidence codes: EXP inferred from experiment; IAGP association of genotype and phenotype; IDA direct assay; IEP expression pattern; ISO sequence orthology

Genes annotated directly (21):
- AGT (angiotensinogen): EXP from CTD PMID:8763405
- AGTR1 (angiotensin II receptor type 1): ISO PMID:7591011
- CDKN1A (cyclin dependent kinase inhibitor 1A): ISO PMID:17439406
- CRP (C-reactive protein): ISO PMID:22188107
- CYP2C8 (cytochrome P450 family 2 subfamily C member 8): IDA PMID:20495177
- CYP2J2 (cytochrome P450 family 2 subfamily J member 2): IDA PMID:20495177; ISO PMID:10779386
- HMOX1 (heme oxygenase 1): ISO PMID:16316349
- HSPA8 (heat shock protein family A (Hsp70) member 8): IAGP PMID:21475814
- IL6 (interleukin 6): ISO PMID:22188107
- MIR214 (microRNA 214): ameliorates, ISO PMID:30049682
- MMP2 (matrix metallopeptidase 2): ISO PMID:12923405
- MMP7 (matrix metallopeptidase 7): ISO PMID:12923405
- MMP9 (matrix metallopeptidase 9): ISO PMID:12923405
- MT-ND1 (mitochondrially encoded NADH dehydrogenase 1): IAGP PMID:18194667
- MYH9 (myosin heavy chain 9): EXP from CTD PMID:18794856
- NOS2 (nitric oxide synthase 2): ISO PMID:20360752
- NOS3 (nitric oxide synthase 3): ISO PMID:20938214
- NPPA (natriuretic peptide A): EXP from CTD PMID:8763405; IDA PMID:15241786; IEP PMID:12697975; 1 more
- NPPB (natriuretic peptide B): IEP PMID:12697975; ISO PMID:20139323; ISO PMID:22188107
- TIMP4 (TIMP metallopeptidase inhibitor 4): ISO PMID:12923405
- TNF (tumor necrosis factor): ISO PMID:22188107

Further genes annotated to more specific terms (66):
- ACE (angiotensin I converting enzyme)
- ACE2 (angiotensin converting enzyme 2)
- ACTA2 (actin alpha 2, smooth muscle)
- ADM (adrenomedullin)
- ADRB1 (adrenoceptor beta 1)
- AGTR2 (angiotensin II receptor type 2)
- ALOX5 (arachidonate 5-lipoxygenase)
- ALPK1 (alpha kinase 1)
- AVPR1A (arginine vasopressin receptor 1A)
- CALCA (calcitonin related polypeptide alpha)
- CAMK2D (calcium/calmodulin dependent protein kinase II delta)
- CAT (catalase)
- CCND2 (cyclin D2)
- CD46 (CD46 molecule)
- CFI (complement factor I)
- CFL1 (cofilin 1)
- CMA1 (chymase 1)
- COL1A1 (collagen type I alpha 1 chain)
- COL3A1 (collagen type III alpha 1 chain)
- COL4A5 (collagen type IV alpha 5 chain)
- CXCL10 (C-X-C motif chemokine ligand 10)
- CXCL12 (C-X-C motif chemokine ligand 12)
- CXCR3 (C-X-C motif chemokine receptor 3)
- CXCR4 (C-X-C motif chemokine receptor 4)
- DYRK1A (dual specificity tyrosine phosphorylation regulated kinase 1A)
- EIF4G2 (eukaryotic translation initiation factor 4 gamma 2)
- FGF2 (fibroblast growth factor 2)
- FN1 (fibronectin 1)
- G6PD (glucose-6-phosphate dehydrogenase)
- GJA1 (gap junction protein alpha 1)
- GJA5 (gap junction protein alpha 5)
- HAVCR1 (hepatitis A virus cellular receptor 1)
- HDAC8 (histone deacetylase 8)
- HIPK2 (homeodomain interacting protein kinase 2)
- HNF1B (HNF1 homeobox B)
- HP (haptoglobin)
- KCNA1 (potassium voltage-gated channel subfamily A member 1)
- LAMA2 (laminin subunit alpha 2)
- LCN2 (lipocalin 2)
- LTB4R (leukotriene B4 receptor)
- MAP3K7 (mitogen-activated protein kinase kinase kinase 7)
- MPO (myeloperoxidase)
- MTHFR (methylenetetrahydrofolate reductase)
- NHERF1 (NHERF family PDZ scaffold protein 1)
- NOS1 (nitric oxide synthase 1)
- PCNT (pericentrin)
- PDGFA (platelet derived growth factor subunit A)
- PKD1 (polycystin 1, transient receptor potential channel interacting)
- POSTN (periostin)
- PPARA (peroxisome proliferator activated receptor alpha)
- PRKG2 (protein kinase cGMP-dependent 2)
- PRL (prolactin)
- PTGDS (prostaglandin D2 synthase)
- PTGER3 (prostaglandin E receptor 3)
- PTGS1 (prostaglandin-endoperoxide synthase 1)
- RAG1 (recombination activating 1)
- RELA (RELA proto-oncogene, NF-kB subunit)
- REN (renin)
- S100A4 (S100 calcium binding protein A4)
- SHC1 (SHC adaptor protein 1)
- SIRT6 (sirtuin 6)
- SLC9A1 (solute carrier family 9 member A1)
- SLC9A3 (solute carrier family 9 member A3)
- SPP1 (secreted phosphoprotein 1)
- SRSF1 (serine and arginine rich splicing factor 1)
- TGFB1 (transforming growth factor beta 1)

Disease: renal hypertension
Persistent high BLOOD PRESSURE due to KIDNEY DISEASES, such as those involving the renal parenchyma, the renal vasculature, or tumors that secrete RENIN.
Identifier: DOID:1073
Parent terms: is a secondary hypertension; is a kidney disease
Child terms with annotated genes: malignant hypertensive renal disease (3); benign hypertensive renal disease (1); nephrosclerosis (22); renovascular hypertension (37); Renoprival Hypertension (1); Hypertensive Nephropathy (13)
